Organism: Homo sapiens
Source: Gene Ontology annotations
Aspect: biological process
Evidence codes: IEA electronic annotation

Genes annotated directly (1):
- HIP1R (huntingtin interacting protein 1 related): involved in, IEA

Further genes annotated to more specific terms (82):
AGR2, NR5A2, SCT, EDNRB, RBPMS2, MEGF8, SRP54, CLMP, PTK6, KIT, ARX, EPHB3, WLS, CDX2, CHRD, SOX17, RARB, SLC4A2, FOXE1, CYP1A1, NPY, GLI3, SFRP5, GATA6, CBFA2T2,
TGFB1, ASS1, DNAAF1, PDGFRA, PYY, RET, RARRES2, IL6ST, PKDCC, SOX11, PCSK5, FOXF1, PKD1, BBS7, DNAAF19, MIXL1, GATA5, TGFB2, SIX2, HMGCS2, CCNB1, NKX2-6, WNT11, ALDH1A2, PERCC1,
NPR2, NIPBL, PTF1A, FGFR2, GLI1, YAP1, OTC, CDX1, COBL, SALL1, CCDC39, DACT1, TCF21, STRA6, SRC, HOXA13, NPHP3, GATA4, CDX4, TNF, ID2, GLI2, CHD8, CPS1, CXCL8,
ZIC3, FOXL1, SMO, HOXD13, KCNQ1, PDGFA, CCDC40

GO term: digestive system development
The process whose specific outcome is the progression of the digestive system over time, from its formation to the mature structure. The digestive system is the entire structure in which digestion takes place. Digestion is all of the physical, chemical, and biochemical processes carried out by multicellular organisms to break down ingested nutrients into components that may be easily absorbed and directed into metabolism.
Identifier: GO:0055123
Parent terms: is a system development; is a animal gross anatomical part developmental process
Child terms with annotated genes: exocrine pancreas development (4); digestive tract development (78)
